Dymecodon pilirostris: curated Gene Ontology annotations
Source: UniProt-GOA
Evidence codes: ISS sequence or structural similarity

mitochondrial inner membrane (cellular component, GO:0005743)
- MT-CYB (Cytochrome b): located in, ISS
